# ZNF653 (zinc finger protein 653)

Organism: Homo sapiens
Source: ChEA3 tissue library, all tissues
Content: genes co-expressed with the factor in samples of this tissue

Co-expressed genes (300):
POLR2MP1, TRMT112P3, PCDHA1, MAP2K2, CTXN1, RAB11FIP3, CPTP, CELF6, CTD-2643K12.1, PRKRIP1, MTCYBP7, SCNN1D, FAM229A, RTN4RL1, MBD3, CSNK1D, TEAD3, RECQL4, ZNF646, FZR1, SLC33A2, JMJD8, P2RY11, PSMD12P1, MC1R,
ZNF628, IMPDH1, ISOC2, UBE2M, SF3A2, RP11-1212A22.4, ATAD3A, GEMIN2, EME2, STK11, CYCSP35, CCDC106, LONP1, LINGO1, PKDREJ, HDAC10, ZBTB45, RTEL1-TNFRSF6B, GGA3, DUS1L, LEMD1, ZNF787, DUX4L18, MED25, PPP6R1,
DMPK, PTOV1, B4GALT2, ARHGDIA, ANAPC2, TIGD5, RABL6, SCAF1, SBF1, UBXN6, CDC34, REXO1, ZNF865, ZNF276, PIGQ, DCAF15, TAOK2, WFIKKN1, ATP6V0C, RP5-1187M17.10, MAP7D1, FSCN2, ATG2A, NELFB, HSD17B1P1,
ADGRV1, GNB2, TAS1R3, DNASE1L2, SH3GLB2, FBRSL1, LRFN4, SMPD2, RAB35, PPP1R12C, DAPK3, ERF, MSLNL, TMEM129, PRKCSH, SLC25A10, MXD3, CTU2, CSNK1G2, RNF225, PPP1R21, BAG6, CTDNEP1, DSN1, ZNF446,
MRPL12, CDT1, BBC3, GRK6, FBRS, ZNF580, HAGHL, AURKA, AKT1S1, MED16, RNF40, GLI4, RPL12P37, SLC6A9, GPS1, SENP3, TMEM250, ZNHIT2, FBXL19, RAVER1, ACP4, THOP1, CARM1, OGFR, PPP1R35,
SSBP4, KLF16, BTBD2, UBBP3, TBC1D10B, SLFNL1, GSK3A, PAQR4, MAP3K12, ZNF324, TFE3, GPR179, ANKRD13B, MCRIP2, TMEM259, METRN, INAFM1, CFAP410, PRR12, NAT14, RPUSD1, CTB-60B18.10, ARHGEF18, ATXN7L3, ZNF629,
SH2B1, RAB40C, CAPNS1, ANTKMT, ATN1, SAMD1, USF2, ST3GAL2, RANGAP1, AMDHD2, DOT1L, CIZ1, U2AF2, E4F1, PES1, B3GALT4, NACC1, DOHH, HCFC1R1, MAPK8IP3, TYMS, RNF187, OR6L2P, GPR137, MFSD12,
MAP2K7, PEX16, PPDPF, SPATA2L, DNAJC5, ZNF692, MGRN1, SCYL1, SLC38A10, MTA1, RCE1, RIPOR1, STUB1, GNAT3, DNAL4, AGAP3, INTS1, NCLN, FASTK, EPN1, KHSRP, ZNF777, KLC2, MOGS, INPPL1,
SYMPK, FOXD4L3, ZNF282, CACTIN, GIT1, MZF1, IRF2BP1, CNOT3, CLASRP, CIC, ZER1, CENPB, CTR9, XAB2, PITPNM1, WDR81, LRRC24, MAP3K9, DDX54, SCRIB, CHMP1A, UPF1, PRPF19, RP11-460N20.7, RFNG,
KCTD17, C8orf82, CSK, PRRC2A, DNM2, STK40, HIRA, C1orf122, LRP3, ATP13A1, MAZ, ZNF598, LRWD1, SPSB2, GIPC1, ZBTB12, CC2D1A, CHST2, PPP1R26, SELENOO, NDOR1, CD2BP2, PGP, AKAP8L, PPP6R2,
LENEP, PNPLA6, DLST, LZTR1, TAF10, WASH6P, CLUH, MAPK11, RAB26, ZNF768, TEDC2, CCDC71, HNRNPL, ZMIZ2, TSSK5P, ZNF807P, PEX39, ACADVL, PCDHAC2, IRAK1, STX5, DVL2, CNPPD1, H2AX, APH1A,
PRR14, ATXN2L, SNRNP70, MYO9B, PTGER1, MLLT1, STRN4, REPIN1, RPL13, CAMTA2, ATG9A, AP3D1, CHERP, H1-10, AC004980.7, DHX34, SRARP, FBXL6, CAPN15, SETD1A, BAX, GRINA, MXD4, RAPGEF1, ABHD17A
